# abolished protein localization to medial cortex during mitotic interphase

Organism: Schizosaccharomyces pombe
Source: PomBase single-locus phenotype annotations

A cell phenotype observed in the vegetative growth phase of the life cycle in which the localization of a protein to the medial cortex of a cell is abolished during interphase of the mitotic cell cycle.

Genes whose perturbation gives this phenotype (2):
- mid1 (anillin-related medial ring protein Mid1): mid1delta (deletion, microscopy) PMID:15184401
- cdc15 (F-BAR domain protein Cdc15): cdc15-140 (unknown, Not assayed or wild type, microscopy) PMID:31276301

Identifier: FYPO:0007177
Synonyms: abolished protein localisation to medial cortex during mitotic interphase; abolished protein localization to medial cortex during interphase during vegetative growth; abolished protein localization to medial cortex during interphase of mitotic cell cycle; abolished protein localization to medial ring during mitotic interphase; protein localization to medial cortex abolished during mitotic interphase
Parent terms: is a abolished protein localization to medial cortex during vegetative growth
